# PMC6714804-JVI.00714-19-sd003.xlsx-Beau Vs Mock TL down-Unnamed 1

Organism: Homo sapiens
Source: Enrichr library Rummagene signatures
Set type: gene sets mined from supplementary tables of open-access papers
Resource: https://rummagene.com/

Labelled down (96):
- RB1CC1 (RB1 inducible coiled-coil 1)
- DLL1 (delta like canonical Notch ligand 1)
- PRKDC (protein kinase, DNA-activated, catalytic subunit)
- SPOPL (speckle type BTB/POZ protein like)
- SLITRK2 (SLIT and NTRK like family member 2)
- CD83 (CD83 molecule)
- HIVEP1 (HIVEP zinc finger 1)
- HIVEP2 (HIVEP zinc finger 2)
- MDM4 (MDM4 regulator of p53)
- EFR3B (EFR3 homolog B)
- ZBTB11 (zinc finger and BTB domain containing 11)
- SHROOM1 (shroom family member 1)
- SPECC1 (sperm antigen with calponin homology and coiled-coil domains 1)
- ST3GAL6 (ST3 beta-galactoside alpha-2,3-sialyltransferase 6)
- USP34 (ubiquitin specific peptidase 34)
- UBE3B (ubiquitin protein ligase E3B)
- DENND3 (DENN domain containing 3)
- SIPA1L2 (signal induced proliferation associated 1 like 2)
- KANSL1L (KAT8 regulatory NSL complex subunit 1 like)
- EEPD1 (endonuclease/exonuclease/phosphatase family domain containing 1)
- REL (REL proto-oncogene, NF-kB subunit)
- CD274 (CD274 molecule)
- EIF5 (eukaryotic translation initiation factor 5)
- TIPARP (TCDD inducible poly(ADP-ribose) polymerase)
- ATG2B (autophagy related 2B)
- MDN1 (midasin AAA ATPase 1)
- BIRC2 (baculoviral IAP repeat containing 2)
- USP53 (ubiquitin specific peptidase 53)
- TNFAIP3 (TNF alpha induced protein 3)
- STING1 (stimulator of interferon response cGAMP interactor 1)
- ADAMTS1 (ADAM metallopeptidase with thrombospondin type 1 motif 1)
- PFKFB3 (6-phosphofructo-2-kinase/fructose-2,6-biphosphatase 3)
- PCDH9 (protocadherin 9)
- HTT (huntingtin)
- CFLAR (CASP8 and FADD like apoptosis regulator)
- CKB (creatine kinase B)
- PLEKHG1 (pleckstrin homology and RhoGEF domain containing G1)
- FRY (FRY microtubule binding protein)
- MYLIP (myosin regulatory light chain interacting protein)
- DENND4A (DENN domain containing 4A)
- ARSI (arylsulfatase family member I)
- DSP (desmoplakin)
- IFNAR1 (interferon alpha and beta receptor subunit 1)
- ABTB2 (ankyrin repeat and BTB domain containing 2)
- UBE2J1 (ubiquitin conjugating enzyme E2 J1)
- TTC3 (tetratricopeptide repeat domain 3)
- VPS13D (vacuolar protein sorting 13 homolog D)
- MANBA (mannosidase beta)
- CP (ceruloplasmin)
- HAS2 (hyaluronan synthase 2)
- ROCK1 (Rho associated coiled-coil containing protein kinase 1)
- PKHD1 (PKHD1 ciliary IPT domain containing fibrocystin/polyductin)
- PPFIA1 (PPFI scaffold protein A1)
- NIPAL3 (NIPA like domain containing 3)
- CH25H (cholesterol 25-hydroxylase)
- COG7 (component of oligomeric golgi complex 7)
- PKD2 (polycystin 2, transient receptor potential cation channel)
- CASKIN2 (CASK interacting protein 2)
- LYST (lysosomal trafficking regulator)
- PRICKLE1 (prickle planar cell polarity protein 1)
- JAK2 (Janus kinase 2)
- PTPN21 (protein tyrosine phosphatase non-receptor type 21)
- CDH17 (cadherin 17)
- MYH15 (myosin heavy chain 15)
- HERPUD1 (homocysteine inducible ER protein with ubiquitin like domain 1)
- RNF213 (ring finger protein 213)
- PIK3CA (phosphatidylinositol-4,5-bisphosphate 3-kinase catalytic subunit alpha)
- KRT14 (keratin 14)
- HIVEP3 (HIVEP zinc finger 3)
- CDCA4 (cell division cycle associated 4)
- NRIP1 (nuclear receptor interacting protein 1)
- TRAF3 (TNF receptor associated factor 3)
- SDK2 (sidekick cell adhesion molecule 2)
- DDX20 (DEAD-box helicase 20)
- RBM17 (RNA binding motif protein 17)
- TBC1D9 (TBC1 domain family member 9)
- RBM39 (RNA binding motif protein 39)
- CLDN5 (claudin 5)
- IL13RA1 (interleukin 13 receptor subunit alpha 1)
- ERCC6 (ERCC excision repair 6, chromatin remodeling factor)
- SDC4 (syndecan 4)
- RBM6 (RNA binding motif protein 6)
- PHF11 (PHD finger protein 11)
- SIPA1L1 (signal induced proliferation associated 1 like 1)
- PPP2R3A (protein phosphatase 2 regulatory subunit B''alpha)
- KIAA0232 (KIAA0232)
- LRRK1 (leucine rich repeat kinase 1)
- ZBTB20 (zinc finger and BTB domain containing 20)
- NAV2 (neuron navigator 2)
- SETBP1 (SET binding protein 1)
- LAMA3 (laminin subunit alpha 3)
- ZBTB17 (zinc finger and BTB domain containing 17)
- EXOC3 (exocyst complex component 3)
- HECTD4 (HECT domain E3 ubiquitin protein ligase 4)
- ZNF518A (zinc finger protein 518A)
- ARRDC3 (arrestin domain containing 3)

Study: PMC6714804
